NFIX (nuclear factor I X)
Homo sapiens, ChEA3, ARCHS4 co-expression library

Content: the 300 genes whose expression follows the factor's most closely across public RNA-seq samples

Co-expressed genes (300):
NFIC ATN1 MTSS2 ZBTB47 MAP4 PKD1 DAB2IP SYNPO THRA SKI CLSTN1 KIF1C NDRG2 TOM1L2 ZCCHC24 NFE2L1 PIP5K1C ZNF358 HSPB6 SPEG DNAJB2 TIMP2 DAAM2 MTCL2 FAM168A
PRKACA ARHGEF25 ZBTB4 SHISA4 CNTNAP1 CDC42BPB CTIF MPRIP ZC3H7B LTBP3 LRP1 NRXN2 ADD1 SLC25A23 TNS2 DVL1 TEF MAPK8IP1 MAPRE3 APP ACAP3 BCL2L2 ABCA2 NCOR2 ARHGAP35
COL6A1 CLIP2 ADGRA2 EEF1A2 CIC BTBD2 SETD7 HIPK2 CLIP3 MLLT1 MEGF8 RNF187 FXYD1 EVI5L IQSEC2 LYNX1 TPM2 ATP1A2 TPPP GABBR1 NACC2 NDST1 ATP2A2 TNPO2 SPTAN1
MINK1 YWHAG LAMB2 DLG4 PPFIA4 ARHGEF17 MAPK8IP3 NCS1 KCNJ9 FAIM2 PHLDB1 COL6A2 ADGRL1 KCNJ12 KLC2 GPC1 LRP3 PINK1 MAP7D1 ANGPTL2 GDI1 DNM1 NLGN2 MTURN EHD2
CALM3 MRC2 CAMKK2 TLE5 MAST2 PACS2 CAMTA2 ASPNAT COL16A1 CADM3 BRSK1 CNOT12 GAS7 SEMA6C SORBS3 SH3PXD2A PDGFRB PRUNE2 FHL1 SEPTIN8 MYO18A PHYHIP MAP1A FAM131B SYPL2
GFAP CADM4 CACNB1 SPTBN2 DYNLL2 RUSC2 KLHL38 DCAF6 GNB1 GABRD SCN1B PLEKHB1 CPLX2 MFN2 DCTN1 FBLN2 PACSIN1 TMEM151B FAM168B SYN1 TSPAN9 PIK3R2 PRRC2A SNCB CENPB
PKD1P1 TAOK2 SCN4A ZER1 TNS1 THY1 SCAF1 CPLX1 KIF1A GNAO1 PRRC2B PLEKHM2 CEP170B PCDHGC3 PPP3R1 ABL1 MXRA8 CARNS1 PLXNB3 JPH2 SNTA1 MYO1C RPS6KA2 PRRX1 HDLBP
STX1B FOLH1 ATP1A3 CRYAB MYLK2 GRINA TBC1D9B CD99L2 SELENON COX6A2 CAMK2B TNK2 ASB10 OGDH PRR12 ABR MYOZ1 COBL KIF5A PTPA LGI3 DKK3 PPP2R2C GRIN1 CACNA1S
CD248 CORO2B TMOD4 SBF1 PTPRS PYGM SCN4B RAB5B RAB11FIP5 ADGRB2 CBX7 CASQ1 CRTC1 GIT1 SLC17A7 PERM1 MYBPC2 WIZ SYNGR1 STAC3 CAVIN1 CAMK2A NDRG4 MMP2 KIFC2
WNK1 DIRAS1 RERE CERCAM IQSEC3 FAM219A ATP9A EFEMP2 NXPH3 TUBB4A AIDA CORO6 CLSTN3 FGFRL1 B3GAT1 SMTNL1 LOXL1 MAPT RBFOX1 MXD4 GNA11 SORBS1 S100A1 NCDN ARF3
TCAP STXBP1 MYADML2 MEF2D OBSCN PTPN23 CEND1 SLIT3 ANKRD23 RYR1 MYOT CKM OLFM2 TNNT3 CD81 PALM PGAM2 EPB41L1 KIF1B PRKAR1B ACTA1 IL17D TRIM54 WNK2 PAQR6
TNNI2 SCAMP5 AEBP1 LZTS2 ZBTB18 NRBP2 KANK2 AMPD1 PODN WDTC1 DVL3 MBP ZHX3 ERGIC1 PACSIN3 PNMA8B LRRC20 DHRS7C PTMS ATP2A1 NPIPA1 SORT1 PEX5 PPP1R9B PLPP7
